Organism: Mus musculus
Source: Alliance of Genome Resources disease annotations
Evidence codes: IEA electronic annotation

Associated genes (1):
- C9orf72 (C9orf72, member of C9orf72-SMCR8 complex): implicated via orthology, IEA based on C9orf72 (Hsa)

Disease: C9orf72 frontotemporal dementia and/or amyotrophic lateral sclerosis
An amyotrophic lateral sclerosis that has material basis in mutation in the C9ORF72 gene on chromosome 9. It is characterized by adult onset of either frontotemporal dementia and/or amyotrophic lateral sclerosis.
Identifier: DOID:0060213
Synonyms: C9orf72-FTD/ALS; frontotemporal dementia and/or amyotrophic lateral sclerosis 1; FTDALS1
Parent terms: is a Frontotemporal Dementia and/or Amyotrophic Lateral Sclerosis
